Organism: Homo sapiens
Source: Enrichr library Orphanet Augmented 2021
Set type: genes associated with a disease
Resource: http://www.orphadata.org/

Genes (101):
- ACTC1 (actin alpha cardiac muscle 1)
- ADSS1 (adenylosuccinate synthase 1)
- ALPK3 (alpha kinase 3)
- AQP2 (aquaporin 2)
- ART5 (ADP-ribosyltransferase 5)
- BSND (barttin CLCNK type accessory subunit beta)
- C16orf89 (chromosome 16 open reading frame 89)
- CALB1 (calbindin 1)
- CATSPER4 (cation channel sperm associated 4)
- CCDC160 (coiled-coil domain containing 160)
- CCDC180 (coiled-coil domain containing 180)
- CCDC33 (coiled-coil domain containing 33)
- CCDC40 (coiled-coil domain 40 molecular ruler complex subunit)
- CCDC8 (coiled-coil domain containing 8 subunit of 3M complex)
- CECR2 (CECR2 histone acetyl-lysine reader)
- CFAP221 (cilia and flagella associated protein 221)
- CFAP65 (cilia and flagella associated protein 65)
- CFAP77 (cilia and flagella associated protein 77)
- CFAP95 (cilia and flagella associated protein 95)
- CLCNKA (chloride voltage-gated channel Ka)
- CLCNKB (chloride voltage-gated channel Kb)
- CLDN19 (claudin 19)
- CLDN6 (claudin 6)
- CPAMD8 (C3 and PZP like alpha-2-macroglobulin domain containing 8)
- CRIPTO (cripto, EGF-CFC family member)
- CRYM (crystallin mu)
- CYP11A1 (cytochrome P450 family 11 subfamily A member 1)
- CYP2A13 (cytochrome P450 family 2 subfamily A member 13)
- DEUP1 (deuterosome assembly protein 1)
- DNAI1 (dynein axonemal intermediate chain 1)
- DNALI1 (dynein axonemal light intermediate chain 1)
- ESRRB (estrogen related receptor beta)
- ESRRG (estrogen related receptor gamma)
- FBN3 (fibrillin 3)
- FOLR1 (folate receptor alpha)
- FOXI2 (forkhead box I2)
- FXYD4 (FXYD domain containing ion transport regulator 4)
- GALNT17 (polypeptide N-acetylgalactosaminyltransferase 17)
- GFY (golgi associated olfactory signaling regulator)
- GRM4 (glutamate metabotropic receptor 4)
- HCN4 (hyperpolarization activated cyclic nucleotide gated potassium channel 4)
- HIF3A (hypoxia inducible factor 3 subunit alpha)
- HRC (histidine rich calcium binding protein)
- HSPB7 (heat shock protein family B (small) member 7)
- KLHDC7A (kelch domain containing 7A)
- LEFTY2 (left-right determination factor 2)
- LIN28A (lin-28 RNA binding posttranscriptional regulator A)
- LRP2 (LDL receptor related protein 2)
- LRRC71 (leucine rich repeat containing 71)
- MAPK15 (mitogen-activated protein kinase 15)
- MYL3 (myosin light chain 3)
- MYOZ1 (myozenin 1)
- NMRK2 (nicotinamide riboside kinase 2)
- NPHS1 (NPHS1 adhesion molecule, nephrin)
- NPHS2 (NPHS2 stomatin family member, podocin)
- OBSL1 (obscurin like cytoskeletal adaptor 1)
- OTOG (otogelin)
- OTX2 (orthodenticle homeobox 2)
- PBX1 (PBX homeobox 1)
- PHYHD1 (phytanoyl-CoA dioxygenase domain containing 1)
- PLEKHG4B (pleckstrin homology and RhoGEF domain containing G4B)
- PPP1R1A (protein phosphatase 1 regulatory inhibitor subunit 1A)
- PRKAA2 (protein kinase AMP-activated catalytic subunit alpha 2)
- PRR35 (proline rich 35)
- PRSS42P (serine protease 42, pseudogene)
- PRSS44P (serine protease 44, pseudogene)
- PRSS45P (serine protease 45, pseudogene)
- PRSS46P (serine protease 46, pseudogene)
- PRSS50 (serine protease 50)
- PTH1R (parathyroid hormone 1 receptor)
- QPRT (quinolinate phosphoribosyltransferase)
- RGL3 (ral guanine nucleotide dissociation stimulator like 3)
- RND2 (Rho family GTPase 2)
- SALL4 (spalt like transcription factor 4)
- SCNN1G (sodium channel epithelial 1 subunit gamma)
- SELENOV (selenoprotein V)
- SLC13A3 (solute carrier family 13 member 3)
- SLC16A12 (solute carrier family 16 member 12)
- SLC22A12 (solute carrier family 22 member 12)
- SLC22A2 (solute carrier family 22 member 2)
- SLC22A6 (solute carrier family 22 member 6)
- SLC22A8 (solute carrier family 22 member 8)
- SLC34A2 (solute carrier family 34 member 2)
- SLC5A8 (solute carrier family 5 member 8)
- SMTNL2 (smoothelin like 2)
- SPAG17 (sperm associated antigen 17)
- SVOPL (SVOP like)
- TCP11X2 (t-complex 11 family, X-linked 2)
- TEKT2 (tektin 2)
- TMEM174 (transmembrane protein 174)
- TMEM178A (transmembrane protein 178A)
- TMEM207 (transmembrane protein 207)
- TNNI3 (troponin I3, cardiac type)
- TRABD2B (TraB domain containing 2B)
- UGT3A1 (UDP glycosyltransferase family 3 member A1)
- UMOD (uromodulin)
- USP2 (ubiquitin specific peptidase 2)
- VWA3B (von Willebrand factor A domain containing 3B)
- WFDC2 (WAP four-disulfide core domain 2)
- WIPF3 (WAS/WASL interacting protein family member 3)
- ZSCAN1 (zinc finger and SCAN domain containing 1)

Set: Infantile Bartter syndrome with sensorineural deafness ORPHA:89938
